Set: gamma-secretase complex
Species: Homo sapiens
Database: Harmonizome dataset GO Cellular Component Annotations 2015
Description: A protein complex that has aspartic-type endopeptidase activity, and contains a catalytic subunit, presenilin (PS), that is a prototypical member of the GxGD-type aspartyl peptidases. The complex also contains additional subunits, including nicastrin, APH-1, PEN-2, and a regulatory subunit, CD147. Gamma-secretase cleaves several transmembrane proteins including the cell surface receptor Notch and the beta-amyloid precursor protein. (Gene Ontology, GO_0070765)
Link: http://amigo.geneontology.org/amigo/term/GO:0070765
Set type: cellular component

Genes (3):
PSENEN, PSEN1, TMED10
